lipid storage disease
Drosophila melanogaster, Alliance of Genome Resources disease annotations

A lysosomal storage disease that involves the accumulation of harmful amounts of lipids (fats) in some of the body's cells and tissues.

Identifier: DOID:9455
Synonyms: inborn lipid storage disorder; lipidoses; Lipidosis; lipoidosis; lipoid storage diseas; steatosis
Parent terms: is a lipid metabolism disorder; is a lysosomal storage disease
Child terms with annotated genes: Chanarin-Dorfman syndrome (3); lysosomal acid lipase deficiency (20); mucolipidosis (5); Siddiqi syndrome (1); Sjogren-Larsson syndrome (2); neuronal ceroid lipofuscinosis (15); sphingolipidosis (49); xanthomatosis (11); steatotic liver disease (253)
Further genes annotated only to more specific terms: 323
Evidence codes: IEA electronic annotation

Associated genes (2):
- SREBP (Sterol regulatory element binding protein): marker via orthology, IEA based on Srebf1 (Rno), Srebf2 (Rno)
- Arv1 (ACAT-related protein required for viability 1): implicated via orthology, IEA based on ARV1 (Sce)
